Organism: Homo sapiens
Source: miEAA, GO Annotations indirect mature

microRNAs (382):
hsa-miR-590-3p, hsa-miR-3688-3p, hsa-miR-944, hsa-miR-6872-3p, hsa-miR-6126, hsa-miR-10a-5p, hsa-miR-4751, hsa-miR-5681a, hsa-miR-3074-3p, hsa-miR-676-5p, hsa-miR-1185-2-3p, hsa-miR-5571-5p, hsa-miR-499a-3p, hsa-miR-802, hsa-miR-8058, hsa-miR-548a-3p, hsa-miR-758-3p, hsa-miR-548ac, hsa-miR-5572, hsa-miR-214-5p, hsa-miR-26b-5p, hsa-miR-6790-3p, hsa-miR-4496, hsa-miR-3912-3p, hsa-miR-5702,
hsa-let-7c-5p, hsa-miR-4668-5p, hsa-miR-1185-1-3p, hsa-miR-1248, hsa-miR-455-3p, hsa-miR-7151-3p, hsa-miR-92a-3p, hsa-miR-519d-3p, hsa-miR-6772-5p, hsa-miR-766-3p, hsa-miR-5000-3p, hsa-miR-20b-5p, hsa-let-7a-3p, hsa-miR-28-5p, hsa-miR-200c-3p, hsa-miR-4662a-3p, hsa-let-7i-3p, hsa-miR-7856-5p, hsa-miR-3658, hsa-miR-9-5p, hsa-miR-25-3p, hsa-miR-1200, hsa-miR-544b, hsa-miR-33a-5p, hsa-miR-29b-3p,
hsa-miR-525-3p, hsa-miR-6501-3p, hsa-miR-151a-3p, hsa-miR-4446-3p, hsa-miR-1229-3p, hsa-miR-526b-3p, hsa-miR-4799-3p, hsa-miR-3176, hsa-miR-3139, hsa-miR-4676-5p, hsa-miR-762, hsa-miR-218-5p, hsa-miR-329-5p, hsa-miR-5692b, hsa-miR-6504-3p, hsa-miR-194-5p, hsa-miR-5011-5p, hsa-miR-3128, hsa-miR-1273h-3p, hsa-miR-507, hsa-miR-6787-3p, hsa-miR-4436a, hsa-miR-4272, hsa-miR-3605-5p, hsa-miR-548e-3p,
hsa-miR-190a-3p, hsa-miR-2467-3p, hsa-miR-3682-5p, hsa-miR-5692a, hsa-miR-4492, hsa-miR-3135b, hsa-miR-4698, hsa-miR-29c-3p, hsa-miR-30a-5p, hsa-miR-196a-5p, hsa-miR-3064-5p, hsa-miR-4316, hsa-miR-450b-5p, hsa-miR-6776-3p, hsa-miR-744-5p, hsa-miR-4450, hsa-miR-644a, hsa-miR-7855-5p, hsa-let-7a-5p, hsa-miR-6836-5p, hsa-miR-432-3p, hsa-miR-548d-3p, hsa-miR-122-5p, hsa-miR-561-5p, hsa-miR-138-5p,
hsa-miR-128-3p, hsa-miR-4477a, hsa-miR-324-3p, hsa-miR-557, hsa-miR-4503, hsa-miR-5001-5p, hsa-miR-6811-3p, hsa-miR-5693, hsa-miR-548c-3p, hsa-miR-6499-3p, hsa-miR-4742-3p, hsa-miR-2053, hsa-miR-548ae-3p, hsa-miR-548t-3p, hsa-miR-548ar-3p, hsa-miR-3617-3p, hsa-miR-532-5p, hsa-miR-221-3p, hsa-miR-548e-5p, hsa-miR-376c-3p, hsa-let-7i-5p, hsa-miR-181b-5p, hsa-miR-6782-3p, hsa-miR-544a, hsa-miR-324-5p,
hsa-miR-6507-3p, hsa-miR-4748, hsa-miR-330-3p, hsa-miR-7111-5p, hsa-miR-1298-3p, hsa-miR-4665-5p, hsa-miR-548ap-3p, hsa-miR-520g-3p, hsa-miR-5195-3p, hsa-miR-1294, hsa-miR-626, hsa-miR-5047, hsa-miR-93-3p, hsa-miR-6514-5p, hsa-miR-17-5p, hsa-miR-4721, hsa-miR-6806-3p, hsa-miR-548l, hsa-miR-3154, hsa-miR-634, hsa-miR-183-5p, hsa-miR-4725-3p, hsa-miR-143-5p, hsa-miR-5588-5p, hsa-miR-548aa,
hsa-miR-6866-3p, hsa-miR-4271, hsa-miR-129-5p, hsa-miR-6716-5p, hsa-miR-31-5p, hsa-miR-505-3p, hsa-miR-504-3p, hsa-miR-4720-5p, hsa-miR-149-5p, hsa-miR-4723-5p, hsa-miR-1275, hsa-miR-374b-5p, hsa-miR-5587-5p, hsa-miR-575, hsa-miR-410-3p, hsa-miR-4525, hsa-miR-4282, hsa-miR-3179, hsa-miR-4710, hsa-miR-4328, hsa-miR-6780b-5p, hsa-miR-4789-5p, hsa-miR-187-5p, hsa-miR-197-3p, hsa-miR-6830-5p,
hsa-miR-548bb-3p, hsa-miR-652-3p, hsa-miR-4438, hsa-miR-1301-3p, hsa-miR-3150b-3p, hsa-miR-548j-3p, hsa-let-7e-5p, hsa-miR-548aj-3p, hsa-miR-6857-5p, hsa-miR-4789-3p, hsa-miR-5088-3p, hsa-miR-3163, hsa-miR-320e, hsa-miR-1972, hsa-miR-6792-5p, hsa-miR-103a-3p, hsa-miR-6770-5p, hsa-miR-429, hsa-miR-2110, hsa-miR-3680-3p, hsa-miR-335-5p, hsa-miR-382-3p, hsa-miR-606, hsa-miR-3529-3p, hsa-miR-6828-5p,
hsa-miR-1179, hsa-miR-548am-3p, hsa-miR-524-3p, hsa-miR-191-3p, hsa-miR-142-3p, hsa-miR-3662, hsa-miR-6870-5p, hsa-miR-484, hsa-miR-3944-5p, hsa-miR-1277-5p, hsa-miR-8084, hsa-miR-6500-5p, hsa-miR-1285-5p, hsa-miR-374a-5p, hsa-miR-548b-3p, hsa-miR-5692c, hsa-miR-3973, hsa-miR-20a-5p, hsa-miR-9500, hsa-miR-3126-3p, hsa-miR-548t-5p, hsa-miR-23a-3p, hsa-miR-4289, hsa-miR-98-3p, hsa-miR-1283,
hsa-miR-183-3p, hsa-miR-378a-5p, hsa-miR-498-5p, hsa-miR-1276, hsa-miR-496, hsa-miR-3065-3p, hsa-miR-1202, hsa-miR-891a-3p, hsa-let-7b-5p, hsa-miR-6801-5p, hsa-miR-548x-3p, hsa-miR-5697, hsa-miR-4635, hsa-miR-4511, hsa-miR-24-3p, hsa-miR-499b-3p, hsa-miR-1234-3p, hsa-miR-6083, hsa-miR-548az-3p, hsa-miR-3914, hsa-miR-331-3p, hsa-miR-1976, hsa-miR-340-5p, hsa-miR-760, hsa-let-7f-2-3p,
hsa-miR-3972, hsa-miR-548f-3p, hsa-miR-1295a, hsa-miR-6876-3p, hsa-miR-16-5p, hsa-miR-5191, hsa-miR-92b-3p, hsa-miR-4700-3p, hsa-miR-188-5p, hsa-miR-6844, hsa-miR-7107-5p, hsa-miR-493-3p, hsa-miR-224-3p, hsa-miR-548n, hsa-miR-4699-5p, hsa-miR-4665-3p, hsa-miR-1307-3p, hsa-miR-7515, hsa-miR-326, hsa-miR-338-3p, hsa-miR-3133, hsa-miR-182-5p, hsa-miR-4633-3p, hsa-let-7b-3p, hsa-miR-27a-3p,
hsa-miR-145-5p, hsa-miR-6864-5p, hsa-miR-6073, hsa-miR-216a-5p, hsa-miR-551b-5p, hsa-miR-302c-5p, hsa-miR-193b-3p, hsa-miR-4498, hsa-miR-1-3p, hsa-miR-4430, hsa-miR-148b-3p, hsa-miR-127-5p, hsa-miR-3143, hsa-miR-412-3p, hsa-miR-4424, hsa-miR-522-3p, hsa-miR-6738-3p, hsa-miR-33b-5p, hsa-miR-4778-5p, hsa-miR-7109-5p, hsa-miR-6868-5p, hsa-miR-2392, hsa-miR-6504-5p, hsa-miR-6803-5p, hsa-miR-378a-3p,
hsa-miR-19a-3p, hsa-miR-548q, hsa-miR-3194-5p, hsa-miR-6510-5p, hsa-miR-548az-5p, hsa-miR-6822-3p, hsa-miR-605-5p, hsa-miR-106b-5p, hsa-miR-520h, hsa-miR-548ah-3p, hsa-miR-5698, hsa-miR-5010-5p, hsa-miR-6132, hsa-miR-18a-5p, hsa-miR-491-5p, hsa-miR-6514-3p, hsa-miR-506-3p, hsa-miR-106a-5p, hsa-miR-96-5p, hsa-miR-1226-3p, hsa-miR-4653-3p, hsa-miR-708-5p, hsa-miR-548h-3p, hsa-miR-767-5p, hsa-miR-1303,
hsa-miR-4717-5p, hsa-miR-548z, hsa-miR-92a-2-5p, hsa-miR-7-1-3p, hsa-miR-6510-3p, hsa-miR-124-3p, hsa-miR-526b-5p, hsa-miR-5088-5p, hsa-miR-8063, hsa-miR-4756-3p, hsa-miR-615-3p, hsa-miR-3611, hsa-miR-4464, hsa-miR-4784, hsa-miR-192-3p, hsa-miR-222-3p, hsa-miR-548aq-3p, hsa-miR-3613-3p, hsa-miR-4260, hsa-miR-4324, hsa-miR-185-5p, hsa-miR-5683, hsa-miR-3191-5p, hsa-miR-19b-3p, hsa-miR-6847-5p,
hsa-miR-100-5p, hsa-miR-26a-5p, hsa-miR-3928-5p, hsa-miR-5009-5p, hsa-miR-130b-3p, hsa-miR-7-2-3p, hsa-let-7f-1-3p, hsa-miR-383-3p, hsa-miR-3686, hsa-miR-937-5p, hsa-miR-29a-3p, hsa-miR-4454, hsa-miR-6751-5p, hsa-miR-340-3p, hsa-miR-6821-3p, hsa-miR-4452, hsa-miR-3652, hsa-miR-320a-3p, hsa-miR-206, hsa-miR-101-3p, hsa-miR-450a-2-3p, hsa-miR-503-5p, hsa-miR-3678-3p, hsa-miR-8076, hsa-miR-200b-3p,
hsa-miR-6870-3p, hsa-miR-1271-5p, hsa-miR-93-5p, hsa-miR-1245b-3p, hsa-miR-4660, hsa-miR-3919, hsa-miR-493-5p

microRNA set: histone H4 acetylation (GO:0043967)
